Organism: Homo sapiens
Source: Rat Genome Database disease ontology annotations
Evidence codes: EXP inferred from experiment; IAGP association of genotype and phenotype; ISS sequence or structural similarity

Genes annotated directly (1):
- AMELX (amelogenin X-linked): EXP from CTD; IAGP from OMIM; ISS from MouseDO

Disease: amelogenesis imperfecta type 1E
An amelogenesis imperfecta that has material basis in X-linked dominant mutation in the gene encoding amelogenin (AMELX).
Identifier: DOID:0110058
Synonyms: AI1E; AIH1; AMELOGENESIS IMPERFECTA, HYPOMATURATION TYPE, WITH SNOW-CAPPED TEETH; amelogenesis imperfecta hypomaturationtype with snow-capped teeth; amelogenesis imperfecta, hypoplastic/hypomaturation, X-linked 1; amelogenesis imperfecta, type 1E, with snow-capped teeth
Parent terms: is a X-linked dominant disease; is a amelogenesis imperfecta
